Transcription factor: ATF4 (activating transcription factor 4)
Species: Homo sapiens
Database: TransmiR v3, literature

Activated microRNAs (1):
- hsa-mir-552: smooth muscle cells, ChIP, Luciferase reporter assay; PMID 35857794

Repressed microRNAs (4):
- hsa-mir-145: HEK-293T, ChIP; PMID 35312836
- hsa-mir-106b: PMID 22739985
- hsa-mir-25: feedback loop; PMID 22739985
- hsa-mir-93: PMID 22739985
